# cullin family protein binding

Organism: Canis lupus familiaris
Source: Gene Ontology annotations
Aspect: molecular function
Evidence codes: IBA biological aspect of ancestor; IEA electronic annotation

Binding to a member of the cullin family, hydrophobic proteins that act as scaffolds for ubiquitin ligases (E3).

Genes annotated directly (1):
- ANAPC11 (anaphase promoting complex subunit 11): enables, IEA; IBA

Genes annotated directly: enables, IEA (10):
ASB2, BTBD1, DCUN1D1, DCUN1D2, DDB1, KCTD9, KLHL13, KLHL21, PRKN, SKP1

Genes annotated directly: enables, IBA; IEA (12):
DCUN1D3, CCDC22, KCTD6, KCTD2, KCTD5, A0A8I3P8I3, DCUN1D5, KCTD17, KCTD21, KLHL36, DCUN1D4, RNF7

Genes annotated directly: enables, IBA (4):
- A0A8I3NL47
- A0A8I3P1G9
- A0A8I3S0P7
- LOC111090648 (S-phase kinase-associated protein 1-like)

Identifier: GO:0097602
Parent terms: is a protein binding
